Organism: Homo sapiens
Source: Harmonizome dataset GeneRIF Biological Term Annotations
Set type: biological term
Association: gene-biological term associations from literature-supported statements describing functions of genes
Measurement: association by literature curation

Genes (651):
ABCA12, ABCA3, ABCA4, ABCA5, ABCC8, ABI1, ACD, ACE, ACE2, ACTA1, ACTA2, ACTC1, ACTG2, ACTN4, ACVR1, ADAMTS13, ADIPOQ, AGA, AGPAT2, AGRN, AGT, AGTR1, AGTR2, AHI1, AIPL1,
AKT1, ALAS2, ALB, ALDH1A2, ALDH2, ALG1, ALG11, ALG12, ALG14, ALG2, ALG3, ALG6, ALG8, ALK, ALMS1, ALOX12B, ALOXE3, ANGPT2, ANKRD1, ANOS1, APP, AQP2, AR, ATIC, ATP2A2,
ATP2B3, AVPR2, B3GALNT2, B3GLCT, B4GALT1, BBS4, BCL2, BDNF, BFSP1, BFSP2, BHLHE23, BICD2, BIRC5, BMP4, BMP6, BMPR1A, BRAF, BSCL2, BTK, C4A, C4B, CA8, CABP4, CACNA1A, CACNA1C,
CACNA1D, CACNA1F, CALR, CAMP, CAPN3, CAV1, CBLIF, CBS, CBX5, CCDC78, CCDC88C, CCNO, CDAN1, CDH1, CDKL5, CDKN1A, CEP290, CERS3, CFC1, CFL2, CFTR, CGB3, CHD1L, CHD7, CHKB,
CHM, CHN1, CHRM3, CHRNA1, CHRND, CHRNE, CHRNG, CHST3, CITED2, CLMP, CLPB, CMD1B, CNGA3, CNGB3, CNTN1, COG4, COG6, COG7, COL1A1, COL25A1, COL2A1, COL4A1, COL6A1, COL6A2, COL6A3,
COL9A1, COLQ, CPS1, CRB1, CRB2, CRELD1, CRP, CRPPA, CRX, CRYAA, CRYAB, CRYBA1, CRYBB1, CRYBB2, CRYBB3, CRYGB, CRYGC, CRYGD, CRYGS, CSF3R, CST3, CTDP1, CTF1, CUBN, CYB5R3,
CYP11A1, CYP11B1, CYP17A1, CYP19A1, CYP1B1, CYP21A1P, CYP21A2, DAG1, DCC, DCN, DDC, DDX11, DEL9P, DGAT1, DISP1, DLC1, DLL3, DMBX1, DMPK, DNM2, DOK7, DPAGT1, DPM2, DSTYK, DTNA,
DUOX2, DUOXA2, DYNC1I1, DYSF, ECE1, ECEL1, EDA, EDN1, EDNRA, EDNRB, EFNB1, EFNB2, EGF, EGFR, ELANE, ELN, ELOVL4, EML4, ENO2, EP300, EPAS1, EPCAM, EPHA2, EPHB2, EPO,
EPOR, ERAP1, ERBB2, ERBB3, ERBB4, ESPN, EYA1, F10, F11, F12, F13A1, F13B, F5, F7, F8, FABP3, FANCD2, FBN1, FBN2, FGA, FGF10, FGF13, FGF17, FGF2, FGF3,
FGFR1, FGFR3, FGG, FHL1, FKRP, FKTN, FLNA, FLT1, FLT4, FOS, FOXC1, FOXE1, FOXE3, FOXG1, FOXN1, FOXP1, FRAS1, FREM2, FRMD7, FTH1, FYCO1, FZD3, G6PC3, G6PD, GABPA,
GALK1, GALT, GANC, GATA1, GATA3, GATA4, GATA5, GATA6, GCK, GCM2, GCNT2, GDF1, GDF5, GFAP, GH1, GHR, GHRHR, GHRL, GIPC3, GJA1, GJA3, GJA5, GJA8, GJB2, GJB6,
GLC3C, GLE1, GLI2, GLI3, GLUD1, GMPPB, GNAQ, GNAS, GNRH1, GNRHR, GPI, GPR143, GPR179, GRM6, GSTA1, GSTM1, GSTP1, GTF2H4, GUCY2D, HADH, HAND1, HAX1, HIF1A, HLA-B, HLA-G,
HMOX1, HMX2, HMX3, HNF1B, HNF4A, HOXA10, HOXA11, HOXC5, HOXC9, HOXD10, HOXD11, HOXD12, HOXD13, HP, HPGD, HR, HRAS, HSD3B1, HSF4, HTR4, HYCC1, ICAM1, IFNG, IGF1, IGF2,
IGFALS, IGFBP3, IHH, IL17RD, IL6, IMPDH1, INSL3, IQCB1, IRAK4, IRX4, ISL1, ITGA2, ITGA2B, ITGA3, ITGA7, ITGB1, ITPR1, IYD, JAG1, JARID2, KANK1, KCNH2, KCNJ11, KCNJ13, KCNQ1,
KIF21A, KIF23, KISS1R, KMT2A, KRAS, KRT1, KRT10, KRT20, KRT86, LAMA2, LAMB2, LBH, LCA5, LCT, LEF1, LEP, LEPR, LHX1, LHX4, LIM2, LMNA, LOXHD1, LPA, LRAT, LRTOMT,
LTBP1, LTBP2, MAF, MAMLD1, MAN1B1, MAPT, MASTL, MBNL1, MC1R, MECP2, MEGF10, MESP1, MIP, MIR10A, MIR10B, MIR143, MIR218-1, MIR34B, MMP1, MMP3, MOGS, MPDZ, MPL, MPZ, MSTN,
MTHFD1, MTHFR, MTM1, MTMR1, MTR, MTRR, MUC5AC, MUSK, MYBPC1, MYD88, MYH3, MYH7, MYH7B, MYO7A, MYOC, NEB, NEFL, NEUROG1, NEUROG3, NF1, NFATC1, NFKB1, NHS, NIPAL4, NIPBL,
NKX2-1, NKX2-5, NMNAT1, NODAL, NOG, NOS2, NPHP1, NPHP3, NPHS1, NPHS2, NPPA, NPPB, NR0B1, NR3C1, NRAS, NRL, NTN1, NTRK1, NUB1, NXNL1, NYX, OFD1, OPN1LW, OPN1MW, ORAI1,
OTX2, OVOL2, P2RX7, PAX2, PAX6, PAX8, PAX9, PBX3, PCNT, PDC, PDP1, PGAP3, PGM1, PHOX2A, PHOX2B, PIGN, PIK3CA, PIK3R1, PIK3R2, PITX2, PITX3, PJVK, PKLR, PKP2, PLAGL1,
PLEC, PLG, PLN, PLOD2, PLXNA2, PMM1, PMM2, PNLIP, PNPLA1, POMC, POMGNT1, POMK, POMT2, POR, POU3F4, POU4F3, PRKCA, PRL, PROC, PROK2, PROKR2, PTCH2, PTGS2, PTPN11, PXDN,
RAD51, RAPSN, RBM10, RD3, RDH12, RET, RFT1, RGS6, RHO, RIPK3, RNASEH2B, RO60, RP1, RPE65, RPGRIP1, RS1, RSPO1, RSPO4, RUNX1, RYR1, SCN11A, SCN5A, SCN9A, SEC23A, SEC23B,
SEMA3C, SENP2, SERPINB2, SFTPB, SHH, SHOX, SI, SIM2, SIX2, SIX6, SLC19A2, SLC24A1, SLC25A38, SLC26A3, SLC26A4, SLC27A4, SLC2A1, SLC35A1, SLC35A2, SLC4A11, SLC5A1, SLC5A5, SLC9A3, SLC9A8, SLN,
SMAD2, SMAD6, SMAD7, SMARCB1, SMC1A, SMC3, SMG8, SMN2, SNTB2, SOX10, SOX17, SOX3, SPAST, SPATA7, SPINK5, SPINT2, SRD5A3, SSPN, ST14, STAR, STIL, STIM1, STRA6, STT3A, STT3B,
SUCLG1, TBX19, TBX2, TBX20, TBX4, TBX5, TBX6, TCIRG1, TFAP2B, TFRC, TG, TGFB1, TGM1, THBD, THPO, THRB, TIMP1, TIMP2, TINF2, TLL1, TLR2, TLR3, TLR7, TLX3, TMEM121,
TMEM165, TMPRSS3, TNF, TNNI3, TNNT2, TNXB, TP53, TP63, TPM2, TPM3, TPO, TREX1, TRIM11, TRIM21, TRPM1, TRPM8, TRPS1, TRPV2, TRPV4, TSHB, TSHR, TSHZ1, TUBB1, TUBB2B, TUBB3,
TULP1, TYMS, TYR, UBD, UMOD, UNC93B1, UROS, USB1, USH1C, USH2A, UTS2, VCAM1, VDR, VEGFA, VHL, VPS13B, VSX2, VWF, WAS, WDR36, WNT3A, WNT7A, WT1, ZEB2, ZFHX4,
ZIC3

Set: congenital
